Organism: Homo sapiens
Source: Harmonizome dataset GO Molecular Function Annotations 2023
Set type: molecular function
Association: gene-molecular function associations from curated gene annotations
Measurement: association by literature curation

Genes (1):
- ALG11 (ALG11 alpha-1,2-mannosyltransferase)

Gene list: GDP-Man:Man3GlcNAc2-PP-Dol alpha-1,2-mannosyltransferase activity
Catalysis of the reaction: an alpha-D-Man-(1->3)-[alpha-D-Man-(1->6)]-beta-D-Man-(1->4)-beta-D-GlcNAc-(1->4)-D-GlcNAc-diphosphodolichol + 2 GDP-alpha-D-mannose = an alpha-D-Man-(1->2)-alpha-D-Man-(1->2)-alpha-D-Man-(1->3)-[alpha-D-Man-(1->6)]-beta-D-Man-(1->4)-beta-D-GlcNAc-(1->4)-D-GlcNAc-diphosphodolichol + 2 GDP + 2 H+. This reaction is the transfer of an alpha-D-mannosyl residue from GDP-mannose into lipid-linked oligosaccharide, forming an alpha-(1->2)-D-mannosyl-D-mannose linkage. (Gene Ontology, GO_0004377)
Link: http://amigo.geneontology.org/amigo/term/GO:0004377
